Organism: Homo sapiens
Source: miEAA, GO Annotations indirect mature

microRNAs (1):
hsa-miR-34a-5p

microRNA set: regulation of toll-like receptor 6 signaling pathway (GO:0034151)
